PFDN2 (Homo sapiens): relations recorded in MSigDB transcription factor motif sets

PFDN2 has its expression controlled by E4F1; MAX; MYC.